# Netherton syndrome

Organism: Drosophila melanogaster
Source: Alliance of Genome Resources disease annotations
Evidence codes: IEA electronic annotation

A skin disease that is characterized by chronic skin inflammation, trichorrhexis invaginata, atopic dermatitis and has material basis in mutations in the SPINK5 gene resulting in reduced capacity to inhibit serine proteases expressed in the skin.

Associated genes (6):
- CG31954 (uncharacterized protein): implicated via orthology, IEA based on KLK5 (Hsa)
- CG32354 (uncharacterized protein): marker via orthology, IEA based on SPINK5 (Hsa) | implicated via orthology, IEA based on SPINK5 (Hsa), Spink5 (Mmu)
- CG8299 (uncharacterized protein): implicated via orthology, IEA based on KLK5 (Hsa)
- Gba1a (Glucocerebrosidase 1a): marker via orthology, IEA based on GBA1 (Hsa)
- Gba1b (Glucocerebrosidase 1b): marker via orthology, IEA based on GBA1 (Hsa)
- Try29F (Trypsin 29F): implicated via orthology, IEA based on KLK5 (Hsa)

Identifier: DOID:0050474
Synonyms: Comel-Netherton syndrome; ichthyosiform erythroderma with hypotrichosis and hyper-IgE; ICHTHYOSIS LINEARIS CIRCUMFLEXA; NETH; Netherton disease; NS
Parent terms: is a autosomal recessive congenital ichthyosis; is a syndrome; is a Multiple Abnormalities
